Organism: Bacillus subtilis 168
Source: iModulonDB, dataset modulome
Method: independent component analysis of an RNA expression compendium
Expression variance explained: 0.21%

Member genes:
- tasA (BSU_24620): major component of biofilm matrix [Function unknown]

iModulon: SG_1 iModulon
Category: Single Gene
